Kinase: SGK1 (serum/glucocorticoid regulated kinase 1)
Organism: Homo sapiens
Source: KEA3, mentha library
Content: binding partners from mentha

Interacting proteins (97):
- NDRG4 (NDRG family member 4)
- GANAB (glucosidase II alpha subunit)
- PIP (prolactin induced protein)
- SGK1 (serum/glucocorticoid regulated kinase 1)
- ELAVL1 (ELAV like RNA binding protein 1)
- FANCA (FA complementation group A)
- RABAC1 (Rab acceptor 1)
- RPL3 (ribosomal protein L3)
- YWHAZ (tyrosine 3-monooxygenase/tryptophan 5-monooxygenase activation protein zeta)
- UBC (ubiquitin C)
- COMMD1 (copper metabolism domain containing 1)
- MOB1A (MOB kinase activator 1A)
- HRAS (HRas proto-oncogene, GTPase)
- RAF1 (Raf-1 proto-oncogene, serine/threonine kinase)
- CETN3 (centrin 3)
- AKT1S1 (AKT1 substrate 1)
- MAPT (microtubule associated protein tau)
- NEDD4L (NEDD4 like E3 ubiquitin protein ligase)
- MAPK7 (mitogen-activated protein kinase 7)
- STUB1 (STIP1 homology and U-box containing protein 1)
- CS (citrate synthase)
- NHERF2 (NHERF family PDZ scaffold protein 2)
- MYH14 (myosin heavy chain 14)
- WNK2 (WNK lysine deficient protein kinase 2)
- HYOU1 (hypoxia up-regulated 1)
- RAP2A (RAP2A, member of RAS oncogene family)
- NEDD4 (NEDD4 E3 ubiquitin protein ligase)
- HNRNPL (heterogeneous nuclear ribonucleoprotein L)
- WNK4 (WNK lysine deficient protein kinase 4)
- MYH1 (myosin heavy chain 1)
- MTOR (mechanistic target of rapamycin kinase)
- FSCN1 (fascin actin-bundling protein 1)
- EZR (ezrin)
- FKBP5 (FKBP prolyl isomerase 5)
- PA2G4 (proliferation-associated 2G4)
- TSC2 (TSC complex subunit 2)
- PSMA6 (proteasome 20S subunit alpha 6)
- SYVN1 (synoviolin 1)
- PDPK1 (3-phosphoinositide dependent protein kinase 1)
- CARHSP1 (calcium regulated heat stable protein 1)
- WNK1 (WNK lysine deficient protein kinase 1)
- SF3B2 (splicing factor 3b subunit 2)
- CDC37 (cell division cycle 37, HSP90 cochaperone)
- YWHAQ (tyrosine 3-monooxygenase/tryptophan 5-monooxygenase activation protein theta)
- HNRNPM (heterogeneous nuclear ribonucleoprotein M)
- DDX6 (DEAD-box helicase 6)
- IARS1 (isoleucyl-tRNA synthetase 1)
- TSC22D3 (TSC22 domain family member 3)
- CD40 (CD40 molecule)
- KPNA2 (karyopherin subunit alpha 2)
- MLLT3 (MLLT3 super elongation complex subunit)
- VCP (valosin containing protein)
- PDK1 (pyruvate dehydrogenase kinase 1)
- IPO4 (importin 4)
- PPP2CA (protein phosphatase 2 catalytic subunit alpha)
- PSMD6 (proteasome 26S subunit, non-ATPase 6)
- PPIAL4D (peptidylprolyl isomerase A like 4D)
- CREB1 (cAMP responsive element binding protein 1)
- CAMKK2 (calcium/calmodulin dependent protein kinase kinase 2)
- PCCA (propionyl-CoA carboxylase subunit alpha)
- PABPC1 (poly(A) binding protein cytoplasmic 1)
- PFAS (phosphoribosylformylglycinamidine synthase)
- HSP90AB1 (heat shock protein 90 alpha family class B member 1)
- RPTOR (regulatory associated protein of MTOR complex 1)
- GADD45G (growth arrest and DNA damage inducible gamma)
- IKBKG (inhibitor of nuclear factor kappa B kinase regulatory subunit gamma)
- MARCKS (myristoylated alanine rich protein kinase C substrate)
- CDKN1B (cyclin dependent kinase inhibitor 1B)
- PAICS (phosphoribosylaminoimidazole carboxylase and phosphoribosylaminoimidazolesuccinocarboxamide synthase)
- RPS3A (ribosomal protein S3A)
- CBR3 (carbonyl reductase 3)
- VARS1 (valyl-tRNA synthetase 1)
- EIF3F (eukaryotic translation initiation factor 3 subunit F)
- PIN1 (peptidylprolyl cis/trans isomerase, NIMA-interacting 1)
- OLA1 (Obg like ATPase 1)
- TMEM184C (transmembrane protein 184C)
- HSP90AA1 (heat shock protein 90 alpha family class A member 1)
- ARL5B (ARF like GTPase 5B)
- PIK3CA (phosphatidylinositol-4,5-bisphosphate 3-kinase catalytic subunit alpha)
- HSPA4 (heat shock protein family A (Hsp70) member 4)
- EIF3I (eukaryotic translation initiation factor 3 subunit I)
- PIGR (polymeric immunoglobulin receptor)
- MAGEA1 (MAGE family member A1)
- NASP (nuclear autoantigenic sperm protein)
- TSLIG3B (tRNA splicing ligase complex subunit 3B)
- NDRG1 (N-myc downstream regulated 1)
- MAPKAP1 (MAPK associated protein 1)
- GAPDH (glyceraldehyde-3-phosphate dehydrogenase)
- TUFM (Tu translation elongation factor, mitochondrial)
- ATP5F1D (ATP synthase F1 subunit delta)
- RICTOR (RPTOR independent companion of MTOR complex 2)
- LTF (lactotransferrin)
- SCNN1B (sodium channel epithelial 1 subunit beta)
- LETM1 (leucine zipper and EF-hand containing transmembrane protein 1)
- ASPG (asparaginase)
- MAL2 (mal, T cell differentiation protein 2)
- GDI2 (GDP dissociation inhibitor 2)
